Organism: Homo sapiens
Source: Enrichr library Rummagene transcription factors
Set type: gene sets mined from supplementary tables of open-access papers
Resource: https://rummagene.com/

Genes (26):
- GSTM5 (glutathione S-transferase mu 5)
- TAP1 (transporter 1, ATP binding cassette subfamily B member)
- CD14 (CD14 molecule)
- KCNE4 (potassium voltage-gated channel subfamily E regulatory subunit 4)
- IL4R (interleukin 4 receptor)
- GSTM1 (glutathione S-transferase mu 1)
- HAVCR2 (hepatitis A virus cellular receptor 2)
- IL1B (interleukin 1 beta)
- FOXP3 (forkhead box P3)
- ACE (angiotensin I converting enzyme)
- IL1A (interleukin 1 alpha)
- TLR2 (toll like receptor 2)
- IL18 (interleukin 18)
- ADRB2 (adrenoceptor beta 2)
- IL1RN (interleukin 1 receptor antagonist)
- TNF (tumor necrosis factor)
- GSTP1 (glutathione S-transferase pi 1)
- TLR4 (toll like receptor 4)
- GATA3 (GATA binding protein 3)
- TGFB1 (transforming growth factor beta 1)
- FCER1A (Fc epsilon receptor Ia)
- TAP2 (transporter 2, ATP binding cassette subfamily B member)
- GSTT1 (glutathione S-transferase theta 1)
- IL4 (interleukin 4)
- IL13 (interleukin 13)
- ADAM33 (ADAM metallopeptidase domain 33)

Gene list: PMC8088023-13223 2021 526 MOESM1 ESM.xlsx-sheet1-Table S1 Twenty-five AR Genes Retrieved From Phenopedia Database And References To The Original Publication Reporting Their Association To AR AR
Study: PMC8088023
